Organism: Homo sapiens
Source: Enrichr library Rummagene signatures
Set type: gene sets mined from supplementary tables of open-access papers
Resource: https://rummagene.com/

Labelled up (790):
TNNC2, AMY1B, ADAMDEC1, MYBPC1, INPP4B, PID1, MYBPH, KIF26B, MFSD6, MARVELD2, MYBPC2, PKDCC, RECK, ANXA8, UBE2QL1, ADCY6, MASP1, HNF4G, MYPN, CSRP3, BEAN1, PTPN14, NEGR1, FAM180A, PCSK6,
SCG5, MAF, LRCH1, KIAA0040, OSTM1, TIMP3, AMY1C, LRAT, FGF18, PMEPA1, RUBCNL, EYA3, ANKRD23, PTPRM, PRSS23, C1QTNF1, CLMP, GATM, TMEM182, COL12A1, NOD1, AHR, CAMK2B, STON1-GTF2A1L, SULT1A4,
RAPGEF4, PFKFB3, TNXB, RGS4, XDH, CACNG1, PLXDC2, CDK5R1, RANBP9, C1R, INSYN1, PDLIM3, XYLT1, RAB23, SEMA6A, GPR75, CPT1A, SYNJ2, PARD3B, SPINT3, ZNF106, CYP21A1P, GABRA2, FSD2, YPEL4,
WHR1, PODNL1, MYOM2, ST6GAL2, MAP3K8, EGLN3, BRPF3, TMEM158, JMY, HJV, MAN2B1, INHBA, LRIG1, TXLNB, NPNT, PLPP3, TRIM54, DHCR24, AMPD1, GANC, CST6, DRC9, TMBIM1, GPR17, SCN3B,
PDPN, LGR5, KCTD12, OXT, PRNP, STK17B, DDX25, FN1, FOSB, LY6G6C, BAIAP2L1, NUPR1, SLMAP, STRIP2, NTNG2, TMEM98, TNS3, FZD7, CES2, SLC12A7, TMOD2, MYH2, NR4A3, MAP3K6, AFF1,
ZNF618, MT2A, PITPNM3, ARHGAP44, CDH1, CTNS, TFAP2A, TLE2, CYP39A1, ABHD5, EPPK1, GFPT2, GNAS, ABCA2, IDUA, OTULINL, DACT1, TRIM63, TEX14, ACKR3, NOX4, CADPS, MYOT, MYH3, LRRC4,
UBE2L6, PKD2, SULT1A2, MTTP, GLIS2, VAV3, STON1, CYTIP, CCBE1, NRCAM, P4HA3, SVEP1, CRACD, ITGA2, OAF, SLC6A16, STYXL2, VAMP1, SVIL, MTURN, BSN, TLR4, HSPB2, DTNA, ZFP1,
PHLDB1, FZD1, PPP1R1B, MAPK13, FAM13B, PAMR1, TLE1, TENT5B, PPP1R42, GAB4, RAB40B, TMEM278, RAB40AL, VNN1, RNF34, CFAP70, WIPF3, S1PR3, FLYWCH1, LVRN, WWTR1, CD302, CSRP2, CALHM5, SDK1,
CORO2A, HIF1A, ADGRD1, PDE5A, MAP3K7CL, ADAMTS17, APBA1, ASB5, PLN, MGAT4A, MYH11, IL27RA, HMGCS1, THRB, JPH1, ITGBL1, SLN, DUSP28, CTSK, GPX3, CREB3L2, MYOZ1, STAB1, SDK2, PPM1E,
CCL2, LIMS2, MAPK11, COL6A6, PRR16, ARL15, HSD17B14, FDFT1, SGCG, PCDHGA3, ARAP1, FITM2, CCN4, SCUBE2, PDK4, ABTB2, DDAH2, B3GNT8, JCAD, MEI1, C2, SACK1H, CPE, IQANK1, DOCK5,
SOX6, BEST3, SYNPR, CD247, THBS4, SLC25A42, SCRN1, C4B_2, TNNT2, MYH7, KLF15, TIMP2, REP15, NOTCH2, PDGFC, IRS2, BMP4, CNOT12, CADM4, FAM43A, ALDH1A1, ERG, PTGS2, LIMCH1, SFRP4,
SV2C, KCNJ11, INHBB, MT1X, SEMA3C, FAR2, SYNPO2L, CASQ2, GRAMD1B, FKBP5, ARSG, MCOLN3, CCDC88C, FAIM2, LSS, ACSS2, APBB2, SGCD, NT5M, SELENOP, SPTB, ATRNL1, MEGF9, STK38, TACC2,
RILP, RUSC2, CYP21A2, ANGPTL2, NKD1, ANKRD2, ANTXR1, SEPTIN4, AMY1A, LMOD3, PHLDB3, ZBTB8A, TBC1D2, GNPTAB, CCKAR, SMIM5, ABLIM1, B3GNT2, SLC36A1, PMEL, HIPK3, NEB, PDLIM5, FAP, C3,
GAB2, APC2, EGFL7, SLC66A3, RARRES2, GRIN2C, SHISA2, FNDC3B, ABCA6, MTSS1, PCDHAC2, SEL1L3, KANK1, RAB40A, S100A13, MARCHF8, SNX29, SOBP, SEMA5A, NRBP2, RASGRF2, TP63, ANGPTL1, DSG2, BMAL2,
CTSB, GNAL, SREBF2, GALNT18, HSF4, PEX5, LGI2, AHNAK2, KCNA6, EMP1, DRAM1, TOR1B, IGFALS, NDRG1, IL1R1, ADAP1, CNNM2, MYF6, ITGA11, CTDSPL, IL17RC, NID2, ANKRD31, MYL4, ITGB5,
PRKAG3, PER1, LINGO1, C1S, NGF, IL1RAP, DBNDD2, ANGPTL4, SERPINF1, GINM1, MPPED2, H1-2, SYPL2, STEAP1B, ADK, MACF1, HECTD2, IP6K3, DKK3, MYH6, SIRT3, F5, C1QTNF5, SPSB3, WASF3,
SOX11, ADCY7, MFRP, APOD, KIFC2, TNNI2, CRTAC1, TRAPPC9, COL16A1, JPT1, MEDAG, GJD2, MYL6B, GPNMB, CDH11, SLC44A3, MYL2, RBFOX1, NECTIN4, CTSV, EXOSC9, PODN, IGFBP7, DUSP22, TRPM6,
MYL1, ACAN, CELA3A, SORT1, C4A, AGL, KCTD7, GAS6, ARL4D, TGFBR3, MFAP5, CD9, RSPO1, C1QTNF2, TTR, MYOZ3, SC5D, SMPD1, NR4A1, TMEM63A, CTF1, ABRA, ISM1, KLF11, BPGM,
GDAP1, PEAR1, SULT1A1, KCNN2, SGK1, TNNI1, TTC9, BACE2, PLA2R1, TAGLN3, PKIA, CAV2, BHLHE41, BDKRB2, MGP, PTPN5, CLYBL, CYP4V2, TFR2, CSPG4, AOC3, SERPING1, CRABP2, NPR3, AEBP1,
CALCA, CYP51A1, WIPF1, KCTD20, OSBPL3, MDFIC, HSPB8, SERTM1, ITPR3, KDM7A, GPRC5A, DOCK3, NRAP, TMEM38A, MYO5C, RRAGD, NID1, NOS1, NFATC4, REEP1, CACNG4, FNIP2, CFB, KALRN, MYO18B,
SQLE, CAVIN4, EGR1, CNTNAP1, ZBTB47, THPO, ENPP5, ERBB3, ACTN2, PLPP1, GDAP1L1, DEPP1, PDE3A, CAPN3, TNPO2, FOXO1, LDLR, CHN2, TMEM132A, SFRP5, RNF168, TTC9B, PRICKLE2, PGM2L1, IGF1,
LDLRAD4, ELOVL5, GLCE, RYR1, APBB1IP, MB21D2, LBH, DTX4, CBLN3, SHBG, ABLIM3, USP53, RGL3, DPP4, PPL, PLXNA4, PVR, DPYSL5, SYNPO, LLGL2, SEMA3B, ZMAT3, SLIT3, ELOVL2, CEND1,
ACER2, THBS3, SNX33, MRGPRF, SHISA4, TSPAN33, SNX29P2, VEGFB, LENG9, AMY2A, CRH, CACNA1C, SPP1, ABLIM2, GPR153, FZD6, PTGS1, MYLK2, DCLK2, LTBP1, ME3, AIF1L, GAA, CCSER2, AGMO,
TNNC1, CAMK2N2, ENPP1, CIDEC, S100A1, FBXO44, PLEKHA7, ANKRD44, TMEM132B, MMP2, CTNNB1, SNTB1, NR4A2, ABCA3, TNN, PLEKHA4, IGSF10, ASXL3, VWF, PPP2R2B, ADAMTSL2, HHATL, KCNMA1, LRP1, ROR1,
CHRD, INCA1, SLC4A3, HTR1B, KCNK12, FNDC1, KIAA1671, FMOD, WFDC1, SACK1G, FGR, TBX15, PLD1, AMIGO1, ASB14, DNAJB4, EML5, MEF2C, RNF227, ABHD16B, KIAA0408, RIMBP2, PRAG1, CA2, AOC2,
CPM, CCDC3, NYAP1, MYL11, R3HDML, AMY2B, EEPD1, HRC, STEAP1, FAM3C, CPZ, INSIG1, CAMK2A, TMTC2, SMYD1, EPS8L2, LOXL4, ABHD15, NPDC1, IGSF3, KHK, TRPA1, PERP, CGN, ZFHX2,
ANXA8L1, TRIM16, THEMIS2, ENTREP1, RGS14, GNG7, PTGES, MAFF, TRIM16L, HRCT1, HSPA1A, PRSS35, COLEC12, OXTR, RFLNB, DNAI4, MATCAP2, HIPK4, MRLN, CCL5, RIMS2, SLC25A23, DAB1, ZFP36, NKAIN3,
FDPS, THBS2, CACNA1S, QTMAN, ULK2, PROSER2, FGF2, CLIC5, ADAMTS16, LRRC55, FAM20A, TRIM55, MYO1C, FILIP1, DLK2, AFAP1L1, KLHL31, CTSL, MARVELD1, EGR2, TRIM31, BEND6, SYNGR1, NEURL1, SOD2,
FGF10, ELOVL7, SMPDL3A, ADGRL3, EFEMP1, BCL2L11, CHCHD6, NDFIP2, INPP5K, CECR2, SMOC2, SULT1A3, TNXA, QSOX1, ARAP2, ELMO1, TSHZ2, RAB15, STRA6, EREG, CCDC9B, PANK1, PNPLA1, CPT1B, HTR2A,
CDH10, KCNC4, SCD, TSPAN13, RNF144B, TENM3, PRSS8, RAPGEF1, SMAD2, LYRM7, DAB2, SPOCK1, GRIP2, CTSH, RABGEF1, KCNN1, VASH1, ABCC9, GMPR, DNAH12, MYO16, SLC43A2, ITGA4, EPHX2, RAP1GAP2,
MYRF, TNNT3, PDE4DIP, GABRB2, HHAT, ARSK, ISLR, CABLES1, CFH, SERTAD4, SNX24, LMOD2, C4B, PHTF2, DHCR7, ABCC3, STX1A, PITPNM2, PMP22, ZNF3, JAZF1, BMP6, CELA3B, SNED1, RNF217,
COL8A1, MYH8, NEURL2, SFRP1, ATP9A, PNRC1, RGS9, RAB3IL1, ITGAV, COL6A5, ODAD3, KHDRBS3, MOCOS, GATA6, KLF13

Set: PMC8685427-DataSheet9.XLSX-List Of Overlap Results Genes-852 Genes Included Exclusively In mRNA Up
Study: PMC8685427
